PLASMA MEMBRANE REGION
Homo sapiens, Enrichr library COMPARTMENTS Curated 2025

Set type: proteins located in a subcellular compartment
Resource: https://compartments.jensenlab.org/Search

Genes (873):
AAK1, ABCA7, ABCA8, ABCB1, ABCB11, ABCB4, ABCB5, ABCC1, ABCC10, ABCC11, ABCC2, ABCC3, ABCC4, ABCC5, ABCC6, ABCG2, ABCG5, ABCG8, ACE2, ACKR3, ACP4, ADAM10, ADAM17, ADAM20, ADAM21,
ADAM22, ADAM23, ADAM29, ADAM30, ADCY8, ADD2, ADGRG2, ADGRL1, ADGRV1, ADRA2A, ADTRP, AGER, AHCYL1, AJAP1, AKAP5, AKAP6, AKAP7, AKAP9, AKR1A1, AKT2, AMN, ANK1, ANK2, ANK3, ANKRD45,
ANO1, ANTXR1, ANXA1, ANXA13, ANXA2, AP1S2, AP1S3, AP2A1, AP2A2, AP2B1, AP2M1, AP2S1, APPL2, AQP10, AQP2, AQP3, AQP5, AQP6, AQP7, AQP8, AQP9, ARF4, ARF6, ARHGEF2, ARL13A,
ARL13B, ARL6, ASAH2, ASIC1, ATAD1, ATP12A, ATP1A3, ATP1A4, ATP1B1, ATP1B2, ATP1B3, ATP2B1, ATP2B3, ATP2B4, ATP6V0A4, ATP6V0D2, ATP6V1B1, ATP6V1B2, ATP6V1E1, ATP7A, ATP8B1, AURKA, B4GALT1, BBIP1, BBS1,
BBS2, BBS4, BBS5, BBS7, BBS9, BEST1, BEST2, BMX, BSND, BST2, C1D, C2CD5, C5AR1, C5AR2, CA4, CACNG2, CACNG3, CACNG4, CACNG5, CACNG7, CACNG8, CADM1, CADM3, CALHM1, CALHM3,
CASK, CAV1, CAV2, CAV3, CAVIN1, CAVIN2, CAVIN3, CAVIN4, CBL, CBLIF, CBLN1, CCDC32, CD177, CD320, CD34, CD36, CD44, CD81, CD8A, CDH13, CDH17, CDH2, CDHR2, CDHR5, CEACAM1,
CEACAM5, CEACAM6, CEACAM7, CEMIP, CFAP126, CFTR, CHRFAM7A, CHRM1, CHRM3, CHRM4, CHRM5, CHRNA1, CHRNA2, CHRNA3, CHRNA5, CHRNA6, CHRNB1, CHRNB2, CHRNB3, CHRNB4, CHRND, CHRNE, CHRNG, CLASP2, CLCA2,
CLCN2, CLCNKB, CLDN1, CLDN19, CLDN5, CLN3, CLSTN1, CLSTN2, CLSTN3, CLTCL1, CNGA2, CNGA4, CNGB1, CNIH2, CNIH3, CNNM2, CNTFR, CNTN2, CNTNAP2, CNTNAP4, CORIN, CORO1C, CR1, CRB1, CRB2,
CRB3, CRIPTO, CTNNB1, CTTN, CUBN, CXADR, CYBRD1, CYP4A11, CYP4F12, CYP4F2, DAB2, DAGLA, DGKD, DHRS3, DISP1, DLC1, DLG1, DLL1, DMD, DMTN, DNAJA3, DNM1, DNM2, DPP4, DRAM2,
DRD1, DRD2, DRD5, DST, DSTYK, DUOX1, ECT2, EEF1A1, EFCAB7, EFNB1, EFNB2, EFNB3, EGFR, EHD1, EHD2, EHD3, EMP2, ENPEP, ENPP1, ENTPD1, EPB41, EPCAM, EPS15, EPS15L1, EPS8,
EPS8L1, EPS8L2, EPS8L3, ERBB2, ERBB3, ERBB4, ERBIN, ERC1, ERC2, EVC, EVC2, EZR, F2R, FAM107A, FBXL15, FCHO1, FCHO2, FERMT1, FLOT1, FLOT2, FLRT3, FNBP1, FOLR2, FRMD1, FRMD6,
FRMPD2, FSCN1, FSCN3, FSD1, FXYD1, FXYD4, FZR1, GABRA1, GABRA2, GABRA3, GABRA4, GABRA5, GABRA6, GABRB2, GABRB3, GABRE, GABRG1, GABRG2, GABRG3, GAP43, GJA1, GKN1, GLMN, GNA12, GNA13,
GNAT1, GNAT2, GP2, GPER1, GPHN, GPIHBP1, GPR143, GPR157, GPR158, GPR161, GPR179, GPR88, GPRIN1, GRIA1, GRIA2, GRIA3, GRIA4, GRID1, GRID2, GRIK1, GRIK3, GRIK4, GRIK5, GRIN2A, GRIN2B,
GRIN2C, GRIN2D, GRIN3A, GRIN3B, GRM1, GRM5, GRM7, GSG1L, HAX1, HCK, HDAC6, HEPH, HHIP, HIP1R, HSPD1, HTR3A, HYAL2, ICAM2, IDE, IFIT5, IGSF21, IL10RA, IL1RAPL1, IL6R, INPP5K,
INPPL1, INSR, IQGAP1, IRS1, ITGA3, ITGAM, ITGAV, ITGB1, ITGB2, ITGB3, ITLN1, ITSN1, ITSN2, JAG1, JAK2, JCAD, KANK1, KATNBL1, KCNA1, KCNB1, KCNC1, KCNC2, KCNC3, KCNC4, KCND1,
KCND2, KCND3, KCNE1, KCNJ10, KCNJ16, KCNJ4, KCNMA1, KCNN4, KCNQ1, KCTD12, KCTD16, KIAA1614, KIF18A, KLHDC8B, KNCN, LAMP5, LCP2, LCT, LDLR, LDLRAP1, LHFPL3, LIMA1, LIN7A, LIN7B, LIN7C,
LLGL1, LMO7, LNX1, LPO, LRFN1, LRFN2, LRFN3, LRFN4, LRFN5, LRP2, LRP8, LRRC15, LRRC4, LRRC4B, LRRC4C, LRRC7, LRRK2, LRRTM1, LRRTM2, LYPD4, MACF1, MAGED4, MAL2, MAP7, MAPK1,
MAPK3, MAPT, MARVELD2, MASTL, MEN1, MGAM, MINDY4, MIPEP, MLC1, MOSMO, MPP2, MPP3, MS4A1, MS4A4A, MSN, MTCL1, MTDH, MTMR2, MTSS2, MTTP, MUC1, MUC13, MUC17, MUC20, MUSK,
MYH10, MYH9, MYLK, MYO1A, MYO1D, MYO1E, MYOF, NAALADL1, NAIP, NANOS3, NAPEPLD, NDE1, NDRG4, NECAP2, NEDD4, NEDD4L, NEDD9, NF2, NHERF1, NHERF2, NHERF4, NHS, NKD2, NLGN1, NLGN2,
NLGN3, NLGN4X, NLGN4Y, NME1, NOD1, NOD2, NOTCH1, NPTN, NRG1, NRP2, NRXN1, NRXN3, NUDT19, NUMB, OCEL1, OCLN, OR2A4, ORAI1, OSCP1, OSMR, P2RX2, P2RY1, PACSIN1, PACSIN2, PALM,
PALS1, PARD3, PARD3B, PARD6A, PARD6B, PARD6G, PATJ, PCDH8, PDE2A, PDE6A, PDE6B, PDE6G, PDE6H, PDGFB, PDGFRB, PDLIM4, PDPN, PDZD11, PDZK1, PEX19, PFKM, PI4K2A, PIANP, PICALM, PICK1,
PIP5K1A, PKD1, PKD1L1, PKHD1, PKN1, PKN2, PLA2G4F, PLB1, PLCG1, PLCG2, PLEK, PLEK2, PLEKHA1, PLEKHG4B, PLEKHO1, PLET1, PLPP1, PLPP2, PLPP3, PLPPR4, PLVAP, PMEL, PODXL, POPDC1, PPP1R9B,
PRCD, PRKAR1A, PRKAR2A, PRKCA, PRKCSH, PRKD2, PROC, PROM1, PROM2, PRRT2, PRTN3, PSD2, PSD3, PSD4, PTCH1, PTEN, PTGIS, PTH1R, PTPRQ, PTPRS, PTPRU, RAB11A, RAB11FIP3, RAB11FIP4, RAB17,
RAB27A, RAB27B, RAB35, RAB3GAP2, RACGAP1, RALA, RAMP2, RANGRF, RAPGEF2, RAPGEF6, RAPSN, RDH12, RDX, REPS1, RHBG, RHCG, RHOB, RHOC, RHOD, RIGI, RIMS1, RIMS2, RIMS3, RIMS4, RNASE1,
ROBO2, RPH3A, RPS3, S100P, SCARB1, SCIMP, SCN5A, SCNN1A, SCNN1B, SCNN1D, SCNN1G, SCRIB, SELE, SELPLG, SEPTIN12, SEPTIN2, SGCE, SGIP1, SH3BGRL3, SH3YL1, SHANK1, SHANK2, SHANK3, SHC4, SHISA6,
SHISA7, SHISA8, SHISA9, SHROOM1, SHROOM2, SHROOM3, SHROOM4, SKAP1, SLC10A1, SLC10A2, SLC11A2, SLC12A1, SLC12A2, SLC12A3, SLC12A6, SLC13A2, SLC13A3, SLC14A1, SLC14A2, SLC15A1, SLC15A2, SLC16A1, SLC16A10, SLC16A12, SLC16A2,
SLC16A3, SLC16A5, SLC16A6, SLC16A7, SLC16A8, SLC17A1, SLC17A2, SLC17A3, SLC17A4, SLC18A3, SLC19A1, SLC1A1, SLC1A2, SLC1A3, SLC1A5, SLC20A2, SLC22A1, SLC22A11, SLC22A12, SLC22A13, SLC22A2, SLC22A3, SLC22A4, SLC22A5, SLC22A6,
SLC22A7, SLC22A8, SLC22A9, SLC23A1, SLC24A4, SLC25A23, SLC26A1, SLC26A11, SLC26A4, SLC26A5, SLC26A6, SLC26A7, SLC26A9, SLC27A1, SLC28A1, SLC28A2, SLC28A3, SLC29A1, SLC29A2, SLC29A4, SLC2A1, SLC2A13, SLC2A2, SLC2A5, SLC30A1,
SLC30A5, SLC31A1, SLC34A1, SLC34A2, SLC34A3, SLC38A1, SLC38A3, SLC38A4, SLC39A10, SLC39A14, SLC39A4, SLC39A5, SLC39A6, SLC39A8, SLC3A1, SLC3A2, SLC40A1, SLC41A1, SLC43A1, SLC43A2, SLC43A3, SLC44A4, SLC46A1, SLC47A1, SLC4A1,
SLC4A10, SLC4A11, SLC4A2, SLC4A4, SLC4A5, SLC4A7, SLC4A8, SLC4A9, SLC51A, SLC51B, SLC5A1, SLC5A12, SLC5A2, SLC5A6, SLC5A7, SLC5A8, SLC67A1, SLC6A12, SLC6A13, SLC6A14, SLC6A18, SLC6A19, SLC6A2, SLC6A20, SLC6A3,
SLC6A6, SLC6A8, SLC6A9, SLC75A1, SLC7A1, SLC7A5, SLC7A7, SLC7A8, SLC7A9, SLC9A1, SLC9A3, SLC9A4, SLC9A8, SLCO1A2, SLCO1B1, SLCO1B3, SLCO1C1, SLCO2A1, SLCO2B1, SLCO3A1, SLCO4A1, SLCO4C1, SLCO5A1, SLCO6A1, SLITRK1,
SLITRK3, SLTM, SMOX, SMPD2, SNAP25, SNAP29, SNAP91, SNCAIP, SNTG1, SNX9, SORBS1, SORCS3, SORT1, SPATA13, SPEF1, SPHK1, SPTBN1, SRC, SRGAP2, SRPX2, SSH1, SSTR3, STAMBP, STIM1, STK26,
STON1, STON2, STRN, STX11, STX19, STX1A, STX2, STX3, STX4, SVIL, SYAP1, SYDE1, SYDE2, SYNDIG1, SYNE1, SYNE2, SYNJ1, SYT12, SYTL1, TACSTD2, TBC1D10C, TCIRG1, TCTN2, TCTN3, TEK,
TENM2, TEX101, TF, TFPI, TFRC, TGFA, TGFBR2, TGFBR3, THY1, TIRAP, TJP1, TLR9, TMEM114, TMEM17, TMEM231, TMEM235, TMEM240, TMEM67, TNFRSF10A, TNIK, TNK2, TPM1, TREM2, TRPC4, TRPM6,
TRPV1, TRPV4, TRPV5, TSHR, TTC8, UMOD, UNC13A, UNC13B, UNC13C, UNC5A, UPK2, USH2A, UTRN, VANGL2, VASP, VLDLR, VSIG1, WHRN, WWC1, ZC4H2, ZFYVE19, ZG16B, ZMYND10
